Phenotype: Fell hair
Species: Drosophila melanogaster
Database: FlyBase phenotype annotations (phenotypic class, or the anatomical structure affected)
Description: Darkly pigmented and straight hair found dorsally on the base of the stigmatophore. There are around 7 rows of hairs, that densely cover this area.
Identifier: FBbt:00005882
Parent terms: is a embryonic/larval abdominal 8 sensillum; part of stigmatophore

Genes whose perturbation gives this phenotype (1):
- Sce (Sex combs extra): Sce<1> (ectopic) PMID:1806331
